Monilinia fructicola: curated Gene Ontology annotations
Source: UniProt-GOA
Evidence codes: ISS sequence or structural similarity

extracellular region (cellular component, GO:0005576)
- CUT1 (Cutinase): located in, ISS

cutinase activity (molecular function, GO:0050525)
- CUT1: enables, ISS
